protein import into peroxisome matrix, docking
Gallus gallus, Gene Ontology annotations

The process in which a complex formed of a peroxisome targeting sequence (PTS) receptor bound to a PTS-bearing protein docks with translocation machinery in the peroxisomal membrane.

Identifier: GO:0016560
Synonyms: peroxisome matrix protein import, docking; protein docking during peroxisome matrix protein import; protein docking during protein import into peroxisome matrix; protein docking during protein transport into peroxisome matrix; protein transport into peroxisome matrix, docking
Parent terms: is a intracellular protein localization; part of protein import into peroxisome matrix
Aspect: biological process
Evidence codes: IBA biological aspect of ancestor; IEA electronic annotation

Genes annotated directly (4):
- PEX13 (peroxisomal biogenesis factor 13): involved in, IEA; IBA
- PEX14 (peroxisomal biogenesis factor 14): involved in, IEA; IBA
- PEX5 (peroxisomal biogenesis factor 5): involved in, IBA
- PEX5L (peroxisomal biogenesis factor 5 like): involved in, IBA
